# MP_ABNORMAL_ASTROCYTE_NUMBER

Organism: Mus musculus
Source: MSigDB 2026.2.Mm, Mammalian Phenotype Ontology

anomaly in the number of the large neuroglial (macroglial) cells in the central nervous system - the largest and most numerous neuroglial cells in the brain and spinal cord

Members (117):
2310039L15Rik, Abcd1, Abcd2, Acp2, Adar, Afg3l2, Aga, Aldh4a1, Alg13, Als2, Anxa11, Ap5z1, App, Arsa, Arsg, Asah1, Aspa, Atp13a2, Atp1a3, Atp2b1, Atrn, Atxn3, Cacna1g, Canx, Cav1,
Cbs, Cd81, Cers1, Clcn3, Clcn7, Cln3, Cln6, Cntf, Cntnap2, Col4a1, Coq9, Dnai1, Drd2, Ebi3, Epg5, Ercc2, Ercc6, Ercc8, Esr2, Fig4, Folh1, Foxj1, Fshr, Fuca1, Galc,
Gatad2b, Gba1, Gjc2, Gnptab, Gns, Grn, Hacl1, Hax1, Hfe, Hgsnat, Hprt1, Hsd17b4, Htt, Impg2, Iqsec2, Kcnq3, Ltn1, Map2k1, Mapt, Matr3, Mdga2, Mfsd8, Mgat5b, Mgrn1, Mir592,
Mrpl3, Ndrg2, Ndufs4, Nfe2l2, Npc1, Ntrk2, Parl, Pcdha9, Pdcd6ip, Phf21b, Pi4k2a, Plp1, Ppt1, Prkab1, Prnp, Psap, Pten, Rsph9, Scarb2, Scyl1, Slc19a3, Slc25a46, Slc33a1, Slc9a6, Snca,
Sod1, Spg11, Taco1, Tardbp, Tbc1d7, Trappc9, Trib2, Trim47, Tspan2, Tubb4a, Vac14, Vegfa, Vps35, Wdr45, Wwox, Zfp106, Zfyve26

Exact source: MP:0012064
